Disease: fibromyalgia
Species: Drosophila melanogaster
Database: Alliance of Genome Resources disease annotations
Description: A syndrome that is is characterized by chronic widespread musculoskeletal pain, fatigue, sleep disturbances, cognitive dysfunction and depression.
Identifier: DOID:631
Synonyms: Diffuse Myofascial Pain Syndrome; fibromyalgia-fibromyositis syndrome; Fibromyalgias; Fibrositis; Muscular Rheumatism; Primary Fibromyalgia
Parent terms: is a muscular disease; is a rheumatic disease; is a syndrome; is a myositis
Child terms with annotated genes: panniculitis (1)
Evidence codes: IEA electronic annotation

Associated genes (2):
- Cat (Catalase): marker via orthology, IEA based on CAT (Hsa)
- CatB (Catalase B): marker via orthology, IEA based on CAT (Hsa)

Further genes annotated to more specific terms (1):
Hr96
